ascospore-type prospore
Candida albicans SC5314, Gene Ontology annotations

An immature spore undergoing development. The spore usually consists of nucleic acid, prospore membrane(s) that encase the nucleic acid, and ultimately a cell wall that covers the membrane(s). This type of spore is observed in ascospore-forming fungi.

Identifier: GO:0042764
Parent terms: is a intracellular immature spore
Child terms with annotated genes: prospore membrane (18); prospore septin ring (1); ascospore-type prospore nucleus (1)
Aspect: cellular component
Evidence codes: IEA electronic annotation

Genes annotated directly: located in, IEA (4):
AMO1 PHHB PHO85 RCK2

Further genes annotated to more specific terms (20):
- ACT1 (actin)
- CAALFM_C113290WA (uncharacterized protein)
- CAALFM_C406650WA (sorting nexin 1)
- CAALFM_C600260WA (ubiquitin-conjugating protein)
- CAALFM_C604440CA (uncharacterized protein)
- CAALFM_CR08380CA (uncharacterized protein)
- CDC10 (septin)
- CTR2 (low-affinity Cu transporter)
- HSE1 (ESCRT-0 subunit protein)
- MYO5 (myosin 5)
- PGA4 (1,3-beta-glucanosyltransferase)
- RPN1 (proteasome regulatory particle base subunit)
- SEC1 (Sec1p)
- SEC14 (phosphatidylinositol/phosphatidylcholine transfer protein)
- SEC2 (guanine nucleotide exchange factor)
- SEC4 (Rab family GTPase)
- SSO2 (syntaxin)
- VPS17 (retromer subunit)
- VPS27 (ESCRT-0 subunit protein)
- YPT31 (Rab family GTPase)
